periodontitis
Homo sapiens, Alliance of Genome Resources disease annotations

A periodontal disease characterized by progressive destruction of the tooth-supporting apparatus including clinical attachment loss, alveolar bone loss, periodontal pocketing, and gingival bleeding, that is associated with inflammation and dysbiotic plaque biofilms.

Identifier: DOID:824
Synonyms: chronic pericementitis; pericementitis
Parent terms: is a bacterial infectious disease; is a periodontal disease
Child terms with annotated genes: Ehlers-Danlos syndrome periodontal type 1 (1); Ehlers-Danlos syndrome periodontal type 2 (1); aggressive periodontitis (14); periapical periodontitis (10)
Evidence codes: IAGP association of genotype and phenotype; IDA direct assay; IEA electronic annotation; IEP expression pattern

Associated genes (62):
- ADRB1 (adrenoceptor beta 1): implicated, IDA PMID:21958237 | implicated via orthology, IEA based on Adrb1 (Rno)
- AGER (advanced glycosylation end-product specific receptor): marker via orthology, IEA based on Ager (Rno) | marker, IEP PMID:22795565
- APP (amyloid beta precursor protein): marker, IEP PMID:28285126
- BRINP3 (BMP/retinoic acid inducible neural specific 3): implicated, IAGP PMID:25887438
- CCL2 (C-C motif chemokine ligand 2): marker via orthology, IEA based on Ccl2 (Rno) | marker, IEP PMID:20059422
- CCL7 (C-C motif chemokine ligand 7): marker, IEP PMID:20151806
- CCR2 (C-C motif chemokine receptor 2): marker, IEP PMID:20059422
- CD14 (CD14 molecule): marker via orthology, IEA based on Cd14 (Rno)
- CD274 (CD274 molecule): marker via orthology, IEA based on Cd274 (Rno)
- CD40LG (CD40 ligand): marker, IEP PMID:22523383
- CLDN1 (claudin 1): marker via orthology, IEA based on Cldn1 (Rno)
- CXCL12 (C-X-C motif chemokine ligand 12): marker, IEP PMID:18454663; IEP PMID:21382035
- CXCL2 (C-X-C motif chemokine ligand 2): marker via orthology, IEA based on Cxcl2 (Rno)
- CXCR4 (C-X-C motif chemokine receptor 4): marker, IEP PMID:21382035
- CYP1A1 (cytochrome P450 family 1 subfamily A member 1): implicated, IAGP PMID:15491310
- DAB2IP (DAB2 interacting protein): implicated, IAGP PMID:25056994
- DSC1 (desmocollin 1): marker, IEP PMID:21382035
- DSG1 (desmoglein 1): marker, IEP PMID:21382035
- ELANE (elastase, neutrophil expressed): implicated, IAGP PMID:21796505
- ESR1 (estrogen receptor 1): implicated, IAGP PMID:15324358
- FMOD (fibromodulin): marker, IEP PMID:15196146
- GNRH1 (gonadotropin releasing hormone 1): implicated, IAGP PMID:15490304
- GSTM1 (glutathione S-transferase mu 1): implicated, IAGP PMID:15491310; IAGP PMID:17524385
- HMGB1 (high mobility group box 1): marker via orthology, IEA based on Hmgb1 (Rno)
- IFNGR1 (interferon gamma receptor 1): marker, IEP PMID:20655098
- IL10 (interleukin 10): marker via orthology, IEA based on Il10 (Rno) | implicated, IAGP PMID:31055876
- IL1A (interleukin 1 alpha): marker, IEP PMID:22795294
- IL1B (interleukin 1 beta): marker, IEP PMID:22795294; IEP PMID:21796505 | marker via orthology, IEA based on Il1b (Rno)
- IL1RN (interleukin 1 receptor antagonist): implicated, IAGP PMID:22795294 | marker, IEP PMID:22795294
- IL33 (interleukin 33): marker, IEP PMID:25808546
- IL33R (interleukin 33 receptor): marker, IEP PMID:25808546
- IL6 (interleukin 6): implicated, IAGP PMID:17209781
- ITGB2 (integrin subunit beta 2): marker, IEP PMID:21382035
- KCNK1 (potassium two pore domain channel subfamily K member 1): implicated, IAGP PMID:25056994
- LBP (lipopolysaccharide binding protein): marker via orthology, IEA based on Lbp (Rno)
- LTC4S (leukotriene C4 synthase): marker via orthology, IEA based on Ltc4s (Rno)
- MET (MET proto-oncogene, receptor tyrosine kinase): marker via orthology, IEA based on Met (Rno)
- MIR143 (microRNA 143): marker, IEP PMID:31021403
- MIR155 (microRNA 155): marker, IEP PMID:29517812
- MME (membrane metalloendopeptidase): marker, IEP PMID:28285126
- MMP1 (matrix metallopeptidase 1): marker, IEP PMID:11876270; IEP PMID:22401717 | implicated, IAGP PMID:12622858
- MMP13 (matrix metallopeptidase 13): marker via orthology, IEA based on Mmp13 (Rno)
- MMP2 (matrix metallopeptidase 2): marker, IEP PMID:21382035 | marker via orthology, IEA based on Mmp2 (Rno)
- MMP3 (matrix metallopeptidase 3): marker via orthology, IEA based on Mmp3 (Rno)
- MMP9 (matrix metallopeptidase 9): implicated via orthology, IEA based on Mmp9 (Rno)
- NAMPT (nicotinamide phosphoribosyltransferase): marker via orthology, IEA based on Nampt (Rno)
- NES (nestin): marker, IEP PMID:21382035
- NTRK1 (neurotrophic receptor tyrosine kinase 1): marker via orthology, IEA based on Ntrk1 (Rno)
- PDCD1 (programmed cell death 1): marker via orthology, IEA based on Pdcd1 (Rno)
- POSTN (periostin): marker via orthology, IEA based on Postn (Rno)
- PPARA (peroxisome proliferator activated receptor alpha): implicated via orthology, IEA based on Ppara (Rno)
- RAC2 (Rac family small GTPase 2): marker, IEP PMID:21382035
- RIPK3 (receptor interacting serine/threonine kinase 3): marker, IEP PMID:30814594
- TLR2 (toll like receptor 2): marker, IEP PMID:21848608
- TLR3 (toll like receptor 3): marker, IEP PMID:21848608
- TLR4 (toll like receptor 4): marker, IEP PMID:21848608
- TLR9 (toll like receptor 9): marker, IEP PMID:21848608
- TNF (tumor necrosis factor): marker via orthology, IEA based on Tnf (Rno)
- TREM1 (triggering receptor expressed on myeloid cells 1): marker via orthology, IEA based on Trem1 (Rno)
- VCAM1 (vascular cell adhesion molecule 1): marker via orthology, IEA based on Vcam1 (Rno)
- VDR (vitamin D receptor): implicated, IAGP PMID:14572874
- VIP (vasoactive intestinal peptide): implicated via orthology, IEA based on Vip (Rno)

Shown not to apply (2):
- ESR1 : not implicated, IAGP PMID:15324358
- MMP1 : not implicated, IAGP PMID:15312099

Further genes annotated to more specific terms (15):
- COL1A1 (collagen type I alpha 1 chain)
- TNFRSF11B (TNF receptor superfamily member 11b)
- CTSC (cathepsin C)
- IL1R2 (interleukin 1 receptor type 2)
- TBX21 (T-box transcription factor 21)
- CRP (C-reactive protein)
- PPIA (peptidylprolyl isomerase A)
- CCR3 (C-C motif chemokine receptor 3)
- IL17A (interleukin 17A)
- CXCR2 (C-X-C motif chemokine receptor 2)
- C1R (complement C1r)
- GSTT1 (glutathione S-transferase theta 1)
- IL2 (interleukin 2)
- CIITA (class II major histocompatibility complex transactivator)
- C1S (complement C1s)
